microRNA set: basal tubulobulbar complex (GO:0061829)
Species: Mus musculus
Database: miEAA, GO Annotations indirect mature

microRNAs (13):
- mmu-let-7b-5p
- mmu-miR-223-3p
- mmu-miR-297a-5p
- mmu-miR-297b-5p
- mmu-miR-297c-5p
- mmu-miR-448-3p
- mmu-miR-466f-3p
- mmu-miR-467f
- mmu-miR-669f-3p
- mmu-miR-669h-3p
- mmu-miR-669i
- mmu-miR-669j
- mmu-miR-669k-3p
